CCR5 chemokine receptor binding
Danio rerio, Gene Ontology annotations

Binding to a CCR5 chemokine receptor.

Identifier: GO:0031730
Parent terms: is a CCR chemokine receptor binding
Aspect: molecular function
Evidence codes: IBA biological aspect of ancestor

Genes annotated directly (1):
- nes (nestin): enables, IBA
